# Squamous epithelial cells, Stomach

Organism: Homo sapiens
Source: ScType database
Tissue: Stomach

Expressed markers (15):
AC019349.5, ADH7, CAPNS2, CLCA2, FGFBP1, GPR87, KRT16, KRT17, KRT4, KRT6A, KRT6B, KRT6C, LY6D, S100A3, SERPINB10
